Lipase unspecific (LIP)
Therapeutic Target Database, clinical trial target

Class: Ester hydrolase

Drugs by highest clinical status
Phase 3: ApoC-III (inhibitor)
Discontinued in Phase 2: GT-389255 (inhibitor)
Investigative: Butylphosphonate (inhibitor)
